microRNA set: GAS5
Species: Homo sapiens
Database: miEAA, NPInter precursor

microRNAs (20):
hsa-mir-3192 hsa-mir-148a hsa-mir-206 hsa-mir-148b hsa-mir-448 hsa-mir-122 hsa-mir-222 hsa-mir-150 hsa-mir-98 hsa-mir-210 hsa-mir-24-1 hsa-mir-6807 hsa-mir-30c-1 hsa-mir-196a-2 hsa-mir-194-2 hsa-mir-32 hsa-mir-216b hsa-mir-320a hsa-mir-29c hsa-mir-181c
